Organism: Homo sapiens
Source: MSigDB 2026.2.Hs, Human Phenotype Ontology

Members (6):
BPTF MYH3 PSMC1 RNU2-2 SEPTIN9 TPM2

Set: HP_LONG_NASAL_BRIDGE
Long nasal bridge. Increased superior-inferior length of the nasal bridge, which is the saddle-shaped area that includes the nasal root and the lateral aspects of the nose. []
Exact source: HP:0033142
